Phenotype: filamentous actin
Species: Drosophila melanogaster
Database: FlyBase phenotype annotations (phenotypic class, or the anatomical structure affected)

Genes whose perturbation gives this phenotype (49):
- cher (cheerio): cher<1> (female) PMID:32883702; cher<M113> (female) PMID:32883702; cher<1> (oogenesis, oogenesis) PMID:30559276
- Ocrl (Oculocerebrorenal syndrome of Lowe): Ocrl<Δ3> (third instar larval stage) PMID:29028801
- Ykt6 (YKT6 v-SNARE): Ykt6<C> (germline clone, oogenesis) PMID:34856414
- flr (flare): flr<5> (somatic clone) PMID:17565945
- scb (scab): scb<Vol-3> PMID:17034783
- Rok (Rho kinase): Rok<2> (germ-line clone) PMID:16887114; Rok<1> (germ-line clone) PMID:16887114
- bark (bark beetle): bark<L200> (P-stage, somatic clone) PMID:38305711
- fng (fringe): fng<13> PMID:16890930
- fog (folded gastrulation): fog<S4> (embryonic stage) PMID:35876688
- kay (kayak): kay<1> (embryonic stage) PMID:34990456
- Taldo (Transaldolase): tal<pri-1> (embryonic stage) PMID:38335295
- WASp (WASp): WASp<3> (embryonic stage) PMID:34323270
- ssh (slingshot): ssh<1-11> (somatic clone) PMID:17565945; ssh<1-11> (ectopic, somatic clone) PMID:16169194
- Msp300 (Muscle-specific protein 300 kDa): Msp300<sz75> (embryonic stage) PMID:34323270
- RpS5b (Ribosomal protein S5b): RpS5b<G5346> PMID:31551467
- rhea (rhea): rhea<ABS2> (embryonic stage) PMID:38662776
- kel (kelch): kel<DE1> (oogenesis, oogenesis) PMID:30559276; kel<DE1> PMID:20065088
- hkb (huckebein): hkb<351> (embryonic stage) PMID:38275142
- Khc (Kinesin heavy chain): Khc<27> PMID:24257625
- yuri (yuri gagarin): yuri<F64> PMID:21126519
- PlexA (Plexin A): PlexA<unspecified> PMID:20148037
- glob1 (globin 1): glob1<KG06649> (adult stage, female, germline clone) PMID:27503269; glob1<KG06649> (adult stage, female, somatic clone) PMID:27503269; glob1<KG06649> (adult stage, female) PMID:27503269
- smog (smog): smog<null> (embryonic stage) PMID:35876688
- capu (cappuccino): capu<EY12344> (oogenesis, oogenesis) PMID:38206959; capu<2F> (oogenesis stage S9) PMID:17925229
- Abl (Abl tyrosine kinase): Abl<2> (P-stage, somatic clone - tissue specific) PMID:38533736
- bif (bifocal): bif<exon2del> (P-stage) PMID:39540276
- tsr (twinstar): tsr<N121> (somatic clone) PMID:17565945; tsr<N96A> (larval stage) PMID:37853189
- CG10939 (uncharacterized protein): CG10939<06373> (somatic clone) PMID:20215404
- mys (myospheroid): mys<11> (somatic clone) PMID:19903692
- Mical (Molecule interacting with CasL): Mical<unspecified> PMID:20148037
- ens (ensconsin): ens<ΔC> (germ-line clone) PMID:19081075
- Cul3 (Cullin 3): Cul3<gft2> PMID:20065088
- Nlg2 (Neuroligin 2): Nlg2<KO70> (larval stage) PMID:37853189
- DCP2 (Decapping protein 2): DCP2<del21> (germline clone) PMID:32007453
- POSH (Plenty of SH3s): POSH<k15815> PMID:20933214
- msn (misshapen): msn<172> (dorsal closure stage) PMID:16794032
- Pak3 (Pak3): Pak3<del> PMID:23007650
- emp (epithelial membrane protein): emp<e3d1> (embryonic stage) PMID:37706489
- mew (multiple edematous wings): mew<M6> (somatic clone) PMID:19903692
- Mlp84B (Muscle LIM protein at 84B): Mlp84B<GFP,Tag:NLS(SV40-largeT)> (larval stage) PMID:23606669; Mlp84B<PΔ8-95> PMID:23729735
- tkv (thickveins): tkv<8> PMID:17034783
- Arts (Artemis): Arts<null1> (oogenesis, oogenesis) PMID:29459709
- DAAM (Dishevelled Associated Activator of Morphogenesis): DAAM<Ex68> PMID:16469972
- Act88F (Actin 88F): Act88F<6> (adult stage) PMID:39981516
- spir (spire): spir<1> (oogenesis stage S9) PMID:17925229
- Sema1b (Semaphorin 1b): Sema1b<unspecified> PMID:20148037
- zip (zipper): zip<1> PMID:16890930
- hts (hu li tai shao): hts<T776fs> (oogenesis, oogenesis) PMID:30559276; hts<R913fs> (oogenesis, oogenesis) PMID:30559276; hts<ΔE922> (oogenesis, oogenesis) PMID:30559276; 3 more
- tn (thin): tn<MJO-348> PMID:23729735; tn<MJO-313> PMID:23729735; tn<MJO-429> PMID:23729735
